Set: H3K9me3_skeletal muscle myoblast_hg19_1
Species: Homo sapiens
Database: Harmonizome dataset ENCODE Histone Modification Site Profiles
Set type: histone modification site profile
Association: gene-histone modification site profile associations by modification of histone near gene in cell line
Measurement: histone DNA-binding by ChIP-seq

Genes (2168):
A1BG-AS1, AARD, ABCA17P, ABCA3, ABHD11, ABHD12B, ABHD14A, ABHD14A-ACY1, ABHD14B, ABO, ACAP3, ACHE, ACKR5, ACOT12, ACOT2, ACRBP, ACTBL2, ACTG1, ACTL7A, ACTL8, ACTL9, ACTN2, ACTR1B, ACTRT2, ACY3,
ADAM6, ADAMTS19, ADAMTS2, ADAMTS20, ADAMTS7, ADAMTSL4, ADARB2-AS1, ADCY1, ADCY5, ADCY7, ADCY9, ADCYAP1, ADGRD2, ADGRE1, ADGRG1, ADGRG6, ADNP2, ADORA2A-AS1, ADORA2B, ADRA1A, ADRA1D, ADRA2A, ADRA2B, ADRA2C, ADRB1,
AFG2B, AFG3L1P, AGBL1, AGBL4, AGGF1, AHNAK2, AHR, AHSA1, AHSP, AIF1L, AIP, AJM1, AK1, AK9, AKAIN1, AKAP10, AKAP11, AKR1E2, AKR7L, ALDH1A2, ALDH2, ALK, ALOX5, ALS2CL, ALX1,
AMER2, AMIGO2, AMN1, ANGPTL2, ANKFN1, ANKK1, ANKMY1, ANKRD18DP, ANKRD26P1, ANKRD26P3, ANKRD30B, ANKRD30BP2, ANKRD33, ANKRD34C, ANKRD54, ANO2, ANO8, ANP32A-IT1, ANPEP, ANXA2R, AP1B1P1, AP1M2, AP3M2, APBA1, APBB1IP,
APC2, APLNR, APOA5, APOL6, ARC, ARFGAP3, ARFGEF3, ARG2, ARHGAP20, ARHGAP39, ARHGAP6, ARL15, ARL4C, ARL5C, ARMC3, ARMC5, ARMC9, ARMH4, ARPC4, ARPC4-TTLL3, ARSD, ART1, ART5, ARX, ASB1,
ASB18, ASB2, ASB7, ASCC2, ASCL1, ASGR2, ASPSCR1, ASTN2, ATF7IP2, ATG13, ATG16L1, ATG4B, ATOH1, ATOH8, ATP6V1E1, ATP9A, ATXN10, ATXN3L, ATXN7L1, ATXN8OS, AURKAIP1, AURKC, AVPR1A, B3GALT6, B3GNT9,
BACH1, BAG1, BANK1, BARX2, BATF, BBLN, BCL2L10, BCL6B, BCOR, BDKRB1, BDNF-AS, BEND4, BHLHA15, BICDL3P, BIK, BIRC6, BIRC8, BLTP3B, BLVRB, BMP4, BOLA1, BOLL, BPIFB6, BRCA2, BRINP1,
BSX, BTBD19, BTBD6, BTNL8, C10orf53, C10orf88, C11orf91, C12orf76, C14orf39, C15orf40, C17orf100, C17orf107, C19orf38, C1orf174, C1orf74, C1QL1, C1QTNF2, C1RL-AS1, C2CD2, C2CD4B, C3orf80, C3P1, C5orf52, C8orf48, C9orf152,
CA4, CAAP1, CABP5, CACHD1, CACNA1B, CACNA1E, CADM1, CADM2, CADPS, CALCA, CALY, CAMTA1, CAPNS1, CARTPT, CASP2, CATSPER1, CATSPERE, CAV2, CBLN1, CBLN4, CBR1, CBS, CBX4, CBX6, CBX7,
CCDC102A, CCDC116, CCDC12, CCDC150, CCDC159, CCDC163, CCDC166, CCDC174, CCDC177, CCDC184, CCDC185, CCDC63, CCDC71, CCDC80, CCDC89, CCER1, CCK, CCKBR, CCL20, CCN5, CCNA1, CCND2, CCNL2, CCR7, CD180,
CD24, CD300A, CD300C, CD47, CD5, CD68, CD7, CD72, CDA, CDC27, CDC50B, CDH12, CDH3, CDIP1, CDK16, CDK20, CDK5R2, CDKL2, CDKN2A-AS1, CDR1, CECR3, CECR7, CELSR1, CELSR3, CENPBD1P,
CENPH, CENPI, CEP15, CEP170B, CEP41, CERS6, CFAP157, CFAP161, CFAP20, CFAP57, CFAP58, CFAP77, CFAP90, CFAP95, CFAP97D1, CFL1, CGNL1, CH25H, CHCT1, CHD4, CHDH, CHFR, CHGA, CHMP3, CHMP5,
CHODL, CHRM1, CHRM4, CHRNA7, CHRNB1, CHST14, CHST2, CHUK, CIART, CIB3, CIDECP1, CILP2, CKB, CLDN11, CLDN14, CLDN23, CLDN3, CLDN7, CLEC14A, CLK4, CLN5, CLSTN1, CLSTN2, CLTCL1, CLUHP3,
CMTM3, CNGA3, CNNM4, CNPY1, CNTD1, CNTF, CNTN1, CNTN4, COA3, COCH, COG2, COL12A1, COL21A1, COL24A1, CORO2B, COX14, COX6A2, CPA4, CPLX3, CPN2, CPNE4, CPXM1, CR1L, CRHBP, CROCCP2,
CRYGN, CSF2RA, CSK, CSKMT, CSNK1A1, CSNK1D, CSPG5, CST11, CSTF2, CSTF2T, CTAGE1, CTBP1, CTBP1-DT, CTDSPL, CTDSPL2, CTHRC1, CTSL3P, CUL5, CX3CL1, CXCR3, CXCR6, CYLC2, CYP11A1, CYP17A1, CYP19A1,
CYP1A1, CYP1A2, CYP1B1, CYP26B1, CYP2D6, CYP2J2, CYP4F29P, CYP4F35P, CYRIA, CYYR1, DACH1, DACT2, DAZL, DBX1, DCAF17, DCAF4, DCAF4L2, DCAF8L1, DCAF8L2, DCC, DCHS1, DCHS2, DCK, DCTN4, DDX25,
DDX31, DDX3Y, DDX56, DDX60L, DEK, DELEC1, DENND6B, DENR, DGKK, DGKQ, DGKZ, DHX40, DIO1, DIO3, DIRAS3, DKK2, DKK3, DLGAP1, DLX6, DMAC2L, DMRT3, DMRTA1, DMRTA2, DNAAF11, DNAAF2,
DNAI1, DNAJC25, DNAJC25-GNG10, DNAJC7, DNALI1, DNM3, DOCK3, DOK6, DORIP1, DPPA2, DPYSL2, DRC11, DRD5, DSC3, DSCAM, DSCAM-AS1, DSCR4, DSCR8, DSE, DUSP28, DUSP3, DYNC1LI2, DYNLT4, DYRK1B, EBF1,
EBF2, EBNA1BP2, ECEL1P2, ECHDC1, ECHDC2, EDF1, EDNRA, EEF2, EFCAB10, EGLN3, EGR4, EID3, EIF1AY, EIF1B, EIF3L, EIF3M, EIF4A2, EIF4E1B, EIF5A2, EIPR1, ELAVL3, ELFN1, ELOA3BP, ELOA3P, ELOVL2,
ELP2, EMC10, EMC7, EMID1, EML4, EMX1, EMX2, EMX2OS, ENOSF1, ENTR1, ENTREP2, EOMES, EPCIP, EPHA3, EPHA4, EPHA5, EPHA7, EPHX4, EPO, ERC2, ERG, ERP29, ERRFI1, ERVMER34-1, ESR2,
ESRP1, ESRRG, ESYT3, EVI5, EXOSC2, EXOSC3, FAAH, FABP6, FAM107A, FAM110C, FAM117A, FAM124A, FAM131B, FAM131C, FAM153CP, FAM162B, FAM163A, FAM181A, FAM181B, FAM184B, FAM217B, FAM219A, FAM222B, FAM225A, FAM225B,
FAM228A, FAM3D, FAM76A, FAM81A, FAM9C, FAN1, FANCD2, FAT2, FBLL1, FBLN7, FBXL22, FBXO41, FBXW2, FCN1, FCN2, FEM1C, FERD3L, FEZF1, FGD3, FGF13, FGF14-IT1, FGL1, FIG4, FLJ36000, FLJ45079,
FLVCR2, FMC1, FMN1, FNDC11, FNDC9, FOLH1, FOLR3, FOXA2, FOXB2, FOXC1, FOXD3, FOXE1, FOXF1, FOXG1, FOXO3B, FOXP2, FOXP3, FPR1, FPR3, FREM2, FREM3, FRG1BP, FRG2C, FSIP1, FSIP2,
FSTL4, FSTL5, FUBP1, FUT4, FXYD6, FXYD6-FXYD2, FZD10, FZD2, FZD7, FZD9, GAA, GABBR2, GABRB2, GABRG3, GAD2, GAL, GALC, GALE, GALNS, GALNT3, GALNT9, GALNTL5, GALNTL6, GALR1, GALR2,
GAREM2, GARIN3, GARIN5A, GASK1A, GATA6, GATD1, GATM, GCA, GCLC, GCSAML, GDAP1L1, GFM2, GGACT, GGT1, GHSR, GJD2, GKN1, GLB1L3, GLDC, GLS2, GLT1D1, GLT6D1, GLYATL1, GNAO1-AS1, GNL3L,
GOLGA5, GORASP2, GP1BB, GP5, GPBP1, GPC2, GPC4, GPR101, GPR12, GPR135, GPR146, GPR148, GPR158, GPR176, GPR25, GPR26, GPR37, GPR39, GPR45, GPR50, GPR6, GPR78, GPR83, GPR87, GRAMD2B,
GRHL2, GRIA2, GRIK1, GRIN2A, GRIN3A, GRK1, GRM6, GRM7, GRP, GSC, GSC2, GSPT2, GSS, GSX1, GSX2, GTF2IRD1, GTF3C4, GUCA2A, GUCA2B, GUCY1B2, GUCY2GP, GUSBP5, H1-1, H1-6, H2AC12,
H2AC14, H2AC25, H2AC7, H2AC8, H2AJ, H2BC10, H2BC12, H2BC14, H2BC26, H2BC7, H2BC8, H2BC9, H3C4, H3C6, H3C7, H3C8, H4C16, H4C6, HAAO, HACD3, HAPLN3, HAPLN4, HARBI1, HCN1, HCRTR2,
HDAC3, HDGFL1, HEBP1, HERC5, HERPUD2, HEXA, HEXA-AS1, HEY2, HHEX, HLF, HLX, HNRNPK, HOOK1, HORMAD2, HOTTIP, HOXA13, HOXB9, HOXD3, HOXD9, HPDL, HPSE2, HS3ST1, HS3ST2, HSD52, HSF2BP,
HSF5, HSP90AA4P, HSPA2, HSPA5, HTR1A, HTR1B, HTR1D, HTR2C, HTR3E, HTR6, HTR7P1, HUS1B, HYI, IBA57, ICAM4, ICAM5, ID2B, IFNA6, IFT27, IFT88, IGFL4, IGSF21, IGSF3, IHO1, IKZF1,
IL12A, IL17RB, IL18BP, IL1A, IL1R1, IL20, IL21R, IL36B, IL9R, ILKAP, INA, INF2, INTS8, IQCF4P, IRAK4, IRF6, IRF8, IRS1, IRX1, ISG20L2, ITGB2, IZUMO1, JAKMIP1, JMY, JRK,
JUN, JUP, KANK4, KBTBD13, KBTBD7, KCNA3, KCNA4, KCNC1, KCNC2, KCNC3, KCND2, KCND3, KCNE1, KCNE4, KCNF1, KCNG3, KCNH4, KCNH8, KCNIP4, KCNJ1, KCNJ16, KCNJ3, KCNJ4, KCNJ8, KCNK13,
KCNQ1, KCNQ1DN, KCNV2, KCTD8, KDM2B, KDM3A, KDM3B, KDM5D, KHSRP, KIAA1958, KIF12, KIF1A, KIF2B, KLF2, KLF4, KLHL1, KLHL32, KLHL34, KLHL35, KLHL40, KLHL42, KLKB1, KLRC1, KLRD1, KRT18P55,
KRT32, KRT34, KRT72, KRT73, KRT80, KRTAP10-8, KRTAP11-1, KRTAP12-3, KRTAP12-4, KRTAP16-1, KRTAP19-4, KRTAP2-2, KRTAP2-4, KRTAP21-2, KRTAP26-1, KRTAP4-1, KRTAP4-12, KRTAP4-2, KRTAP4-3, KRTAP4-6, KRTAP5-9, KYAT3, L2HGDH, LACTB, LAIR1,
LAMB2, LAMC2, LAMTOR1, LAPTM5, LAT, LATS1, LCE3A, LCE3D, LCE3E, LCMT2, LEKR1, LFNG, LGI1, LGMN, LHX1, LHX2, LILRA1, LILRA2, LILRA4, LIMCH1, LIN7C, LINC00028, LINC00111, LINC00112, LINC00114,
LINC00174, LINC00207, LINC00226, LINC00244, LINC00261, LINC00304, LINC00313, LINC00323, LINC00421, LINC00466, LINC00474, LINC00475, LINC00479, LINC00612, LINC00652, LINC01551, LINC01559, LINC02860, LINC02875, LINC02914, LINC02915, LINS1, LITAF, LMNA, LMO7,
LMTK3, LMX1A, LOC100129138, LOC100129520, LOC100130950, LOC100132352, LOC100132781, LOC100190940, LOC100270746, LOC100287632, LOC100288748, LOC100288842, LOC100289511, LOC100289673, LOC100499194, LOC100499489, LOC100500773, LOC100505715, LOC100505782, LOC100506321, LOC100506497, LOC100506585, LOC100506730, LOC100507194, LOC100507351,
LOC100507391, LOC100631378, LOC143188, LOC148413, LOC148696, LOC157273, LOC255654, LOC283914, LOC284798, LOC284933, LOC285484, LOC285593, LOC286177, LOC339166, LOC375196, LOC389705, LOC392364, LOC400548, LOC401463, LOC440173, LOC441242, LOC441601, LOC441666, LOC642236, LOC646214,
LOC648987, LOC650226, LOC653486, LOC729911, LOC730102, LOC90246, LONRF3, LPA, LRAT, LRATD1, LRATD2, LRFN5, LRG1, LRIF1, LRP5L, LRRC10B, LRRC14B, LRRC37A3, LRRC43, LRRC49, LRRC8B, LRRN1, LRRTM1, LUC7L2, LUZP2,
LVRN, LY6H, LY75, LY75-CD302, LYNX1, LYPD3, LYSMD4, MAB21L1, MAB21L2, MACROD2, MAFB, MAGEE2, MAN1C1, MAN2A1, MAOB, MAP10, MAP3K21, MAP7, MAP7D2, MAPDA, MAPRE2, MARCHF9, MARK1, MARK2P9, MAST1,
MATN3, MBOAT2, MBOAT4, MC3R, MCC, MCCC2, MCF2L, MCF2L-AS1, MCHR1, MCM3AP, MDH2, MED22, MED31, MED8, MEFV, MEG3, MEI1, MEIOC, MEOX2, MEPCE, MERTK, MESD, MEST, METTL24, METTL25B,
METTL8, MGA, MGAT3, MGC2889, MGP, MIDEAS, MIER2, MIR106B, MIR1179, MIR1193, MIR1197, MIR1234, MIR124-1, MIR124-2, MIR1247, MIR1257, MIR1260A, MIR1276, MIR1283-1, MIR1297, MIR1301, MIR1306, MIR1324, MIR134, MIR1343,
MIR137, MIR1469, MIR153-2, MIR154, MIR155HG, MIR185, MIR1914, MIR193A, MIR216A, MIR218-1, MIR218-2, MIR23C, MIR25, MIR2682, MIR26A2, MIR296, MIR298, MIR299, MIR3129, MIR3143, MIR3150A, MIR3150B, MIR3177, MIR3185, MIR3187,
MIR3194, MIR3200, MIR3201, MIR323A, MIR323B, MIR329-1, MIR329-2, MIR3618, MIR3663, MIR3664, MIR3667HG, MIR3689A, MIR3689B, MIR3689C, MIR3689D1, MIR3689D2, MIR3689E, MIR3689F, MIR3690, MIR374A, MIR377, MIR378F, MIR380, MIR382, MIR383,
MIR4257, MIR4281, MIR4290, MIR4292, MIR431, MIR4417, MIR4476, MIR4480, MIR4488, MIR452, MIR4535, MIR4639, MIR4645, MIR4672, MIR4681, MIR4743, MIR4750, MIR4757, MIR4761, MIR4776-1, MIR4776-2, MIR4780, MIR4781, MIR4787, MIR4792,
MIR485, MIR487A, MIR494, MIR496, MIR504, MIR510, MIR519C, MIR520A, MIR543, MIR545, MIR548AN, MIR549A, MIR551A, MIR561, MIR583, MIR602, MIR622, MIR632, MIR647, MIR658, MIR659, MIR663A, MIR668, MIR744, MIR758,
MIR802, MIR888, MIR890, MIR892A, MIR9-2, MIR93, MIR935, MIRLET7BHG, MKRN3, MKX, MLC1, MLNR, MLPH, MLX, MLXIPL, MMACHC, MMP11, MORC2, MORC2-AS1, MPDU1, MPHOSPH6, MPZL3, MRFAP1L1, MRGPRE, MROH7,
MROH7-TTC4, MRPL11, MRPL36, MRPL46, MRPS11, MRPS24, MRPS30, MRPS35, MRRF, MRS2P2, MSL3B, MST1P2, MSX2P1, MT1A, MT1G, MT1H, MTLN, MTMR1, MYADML, MYCBPAP, MYH14, MYH7, MYH7B, MYH9, MYL4,
MYL5, MYMK, MYO10, MYO1B, MYO1H, MYO3A, N4BP3, NAA35, NAA60, NACA4P, NADK2, NALF1, NAPSB, NAXD, NBEAL2, NBPF10, NCF2, NCR2, NDNF, NDUFA13, NDUFA6, NDUFS6, NEAT1, NECAB1, NEFH,
NEFL, NEFM, NEK10, NETO1, NEU2, NEURL1, NEUROD1, NEXMIF, NFIC, NHERF2, NIBAN3, NISCH, NKAPL, NKIRAS2, NKX2-3, NKX2-4, NKX2-6, NKX6-1, NLRC5, NLRP10, NLRP11, NLRP3, NLRP4, NLRP6, NMBR,
NME6, NMRAL2P, NMUR1, NMUR2, NODAL, NOL12, NOL4, NOP10, NOS1AP, NOS3, NOTCH3, NOX5, NPAS4, NPBWR1, NPFFR1, NPM2, NPNT, NPY, NRBF2, NRBP2, NSA2, NSMCE4A, NSUN7, NT5C1B, NT5C1B-RDH14,
NTMT1, NTN1, NTRK2, NTRK3, NTSR1, NUAK1, NUB1, NUDT16L2P, NUP58, NXF5, NXNL2, NXPH1, OLFM2, OLIG1, OLIG2, OLIG3, OMP, ONECUT1, ONECUT2, OPN1SW, OR10H3, OR10H4, OR10P1, OR10V2P, OR13G1,
OR13J1, OR14C36, OR1B1, OR1K1, OR1L4, OR1M1, OR2AT4, OR2C1, OR2C3, OR2G2, OR2G3, OR2K2, OR2L13, OR2M4, OR2M5, OR2S2, OR2T1, OR2T6, OR2W3, OR2W5, OR2Z1, OR3A4P, OR4C3, OR4C6, OR4D1,
OR4D5, OR4E2, OR4K13, OR4K14, OR4Q3, OR5AR1, OR5B12, OR5C1, OR5D13, OR5J2, OR5L1, OR5P3, OR6Q1, OR7G2, OR7G3, OR8K1, OR8U1, OR8U8, ORC3, OSBP2, OSBPL8, OTOP1, OTOP2, OTP, OTX2,
OTX2-AS1, OXR1, P2RX5, P2RX5-TAX1BP3, P2RY8, P4HA3, P4HB, PABPC1P2, PABPC3, PABPN1, PAK5, PAK6-AS1, PAPOLB, PAQR9, PARP12, PARVA, PARVB, PAX1, PAX8, PAX9, PAXX, PBX4, PCDH10, PCDH11Y, PCDH8,
PCDHA1, PCDHA10, PCDHA12, PCDHA13, PCDHA2, PCDHA5, PCDHA7, PCDHA8, PCDHA9, PCDHAC1, PCDHAC2, PCDHB1, PCDHB11, PCDHB12, PCDHB13, PCDHB14, PCDHB18P, PCDHB6, PCDHB7, PCDHB8, PCDHGA1, PCDHGA10, PCDHGA11, PCDHGA12, PCDHGA2,
PCDHGA3, PCDHGA4, PCDHGA5, PCDHGA6, PCDHGA8, PCDHGB4, PCDHGB5, PCDHGB6, PCDHGB8P, PCED1A, PCED1B, PCP4L1, PCSK2, PCSK9, PDE1B, PDE1C, PDE2A, PDE4A, PDHB, PDX1, PDZRN4, PEBP4, PEG10, PENK, PERM1,
PEX11A, PFN3, PGBD1, PGBD4, PGBD5, PGLS, PGR, PHETA2, PHF20, PHF2P1, PHOX2A, PHOX2B, PHYHIPL, PIANP, PICK1, PIEZO1, PIEZO2, PIGN, PIGZ, PIK3IP1, PIP4P1, PIP5K1B, PITPNC1, PJA2, PKD2L2,
PKDREJ, PKNOX1, PLA2G4F, PLAAT1, PLAAT2, PLAC4, PLD4, PLEKHD1, PLET1, PLK5, PLPP4, PLPPR1, PLPPR4, PM20D1, PMPCA, PNMA2, PNOC, PNPLA3, PNPLA6, POLDIP3, POLE2, POLE4, POLH, POM121L12, POM121L2,
PON3, POTEH, POU3F1, POU3F3, POU3F4, POU4F2, POU4F3, PPARA, PPBPP2, PPCS, PPFIA2, PPIG, PPIL4, PPM1L, PPP1R14D, PPP1R3D, PPP1R3G, PPP2CB, PPP2R2C, PPP4R4, PRAC1, PRAC2, PRDM2, PRDM9, PRIMA1,
PRLHR, PRMT1, PRMT8, PROB1, PROK2, PROKR1, PROKR2, PROM1, PRPH, PRR23C, PRRC1, PRRG3, PRRX1, PRSS3, PRSS30P, PSCA, PSEN1, PSG10P, PSMB2, PSMB7, PSMD5, PSTPIP1, PTCHD3, PTGDR, PTGDS,
PTGER2, PTGER3, PTGIS, PTGS1, PTGS2, PTK2B, PTOV1, PTP4A2, PTPDC1, PTPRD, PTPRU, PUS7L, PUSL1, PYGO1, QTGAL, R3HCC1L, RAB14, RAB37, RAB39A, RAB3C, RAB40B, RAB4A, RAB5C, RAD21L1, RAD51C,
RALYL, RAMAC, RANBP1, RANBP10, RANBP17, RARB, RARS2, RASEF, RASGEF1B, RASGRF2, RASGRP1, RASL10A, RASL12, RASSF10, RAX, RBBP8NL, RBCK1, RBM15B, RBM18, RBM44, RBM46, RBMXL1, RBMXL2, RBMXL3, RBMY1F,
RBMY2FP, RBP1, RBP7, RBSN, RDH13, RDH16, REEP1, REEP2, REEP3, REG1B, RELCH, RELL2, RFPL3, RFWD3, RFX4, RGCC, RGMA, RGS16, RGS22, RHBDD1, RHBDL3, RHCG, RIBC2, RIC3, RIC8A,
RIMBP2, RIMS4, RIOX1, RIPK4, RIPPLY3, RLF, RMI1, RNASE13, RNASE7, RNASEH2A, RNF130, RNF144A, RNF216, RNF32, RNF32-DT, RNF39, RNU12, ROBO3, ROCK1P1, ROR2, RPA2, RPF1, RPL10A, RPL27A, RPL29,
RPL29P2, RPL31, RPL7A, RPL8, RPP25L, RPP30, RPRM, RPS14, RPS19BP1, RPS26, RPS6KC1, RPSA2, RPTN, RRP15, RRP1B, RTBDN, RTL6, RUBCNL, RUNDC3B, RXFP3, S100A6, S100B, SAMD14, SAR1A, SCAND3,
SCARNA21, SCG3, SCGB1B2P, SCGB1C1, SCGB2B2, SCIN, SCML1, SCN4A, SCRT1, SCT, SCUBE3, SCYL3, SDF4, SDHAF3, SDR42E1, SEC14L4, SECISBP2L, SELPLG, SEMA4D, SEMA5B, SEMA6A, SEMA6D, SEPT5-GP1BB, SEPTIN10, SEPTIN11,
SEPTIN3, SERHL2, SERPINA12, SERPINB12, SERTAD4, SESN3, SETX, SEZ6L, SFI1, SFSWAP, SFTA3, SGCE, SGPP2, SGSM1, SH3GL2, SH3GL3, SH3YL1, SHANK3, SHB, SHC2, SHCBP1L, SHISA6, SHISA7, SHISA8, SHISA9,
SHISAL1, SHISAL2A, SHMT1, SHOX, SHROOM2, SIVA1, SIX3, SIX6, SKAP2, SKOR1, SLA, SLC10A4, SLC13A5, SLC14A2, SLC16A14, SLC17A6, SLC18A3, SLC22A12, SLC25A51, SLC25A6, SLC27A2, SLC28A2, SLC2A10, SLC2A8, SLC32A1,
SLC35B4, SLC35F3, SLC39A6, SLC3A1, SLC41A1, SLC41A3, SLC45A2, SLC47A1, SLC4A10, SLC4A11, SLC5A8, SLC66A1LP, SLC67A1-AS, SLC6A1, SLC6A17, SLC6A18, SLC6A3, SLC6A4, SLC6A5, SLC6A7, SLC7A14, SLC7A7, SLEAR, SLED1, SLFN12L,
SLFN13, SLIT2, SLITRK3, SMC1B, SMIM15, SMIM24, SMIM7, SMPD3, SMPX, SMTN, SNAP91, SNAR-E, SNAR-F, SNCA, SNCB, SNIP1, SNORA11B, SNORA17A, SNORA17B, SNORA3A, SNORA57, SNORA65, SNORA67, SNORA70C, SNORA70G,
SNORA71B, SNORA71C, SNORA71D, SNORD10, SNORD115-11, SNORD115-17, SNORD115-18, SNORD115-19, SNORD115-29, SNORD115-36, SNORD115-37, SNORD115-42, SNORD115-43, SNORD115-44, SNORD115-5, SNORD115-6, SNORD116-27, SNORD116-8, SNORD2, SNORD24, SNORD36A, SNORD36B, SNORD36C, SNORD37, SNORD42A,
SNORD4B, SNORD83A, SNORD83B, SNRPB2, SNX16, SNX18, SNX29P2, SNX30, SNX32, SNX8, SOST, SOWAHC, SOX1, SOX2, SOX3, SOX30, SP5, SPACA1, SPACA3, SPAG6, SPATA20, SPATA8, SPDYA, SPEF2, SPEM1,
SPESP1, SPIDR, SPIN2A, SPINT1, SPRR2D, SPTBN4, SPTSSB, SRRM2, SRSF5, SRXN1, SRY, SSR1, SSTR1, SSUH2, ST14, ST20-AS1, ST20-MTHFS, ST6GALNAC1, ST6GALNAC2, ST6GALNAC3, ST8SIA6, STAG3, STK25, STK3, STK38L,
STKLD1, STOM, STPG2, STRA6, STYXL1, STYXL2, SUB1, SUCLG2, SUMO3, SUN3, SUSD1, SV2B, SVEP1, SWAP70, SYCE1, SYCP1, SYCP2, SYCP2L, SYK, SYNGR1, SYT10, SYT13, SZT2, TAC1, TACSTD2,
TADA3, TAF7, TAF7L, TAFA2, TAOK2, TARBP2, TARM1, TAS1R2, TAS1R3, TASOR, TASOR2, TBC1D2, TBC1D23, TBC1D3, TBC1D3F, TBX20, TBX22, TBXT, TC2N, TCEANC2, TCF24, TDRD6, TDRD9, TEKT1, TEKT3,
TERC, TEX10, TEX12, TEX14, TEX22, TEX30, TF, TFAMP1, TFAP2A, TFAP2B, TGFBR2, TGM3, THAP10, THBS1, THBS4, THEM4, THEM5, THNSL2, THSD1P1, TIGD7, TIMCC, TLNRD1, TLR9, TLX2, TM4SF1,
TM4SF19, TM4SF19-DYNLT2B, TM4SF4, TM9SF1, TMC3, TMC6, TMED1, TMED10P1, TMED3, TMEM108, TMEM116, TMEM120B, TMEM139, TMEM151A, TMEM161A, TMEM167B, TMEM185B, TMEM200C, TMEM205, TMEM212, TMEM215, TMEM240, TMEM248, TMEM250, TMEM26,
TMEM260, TMEM272, TMEM38A, TMEM44, TMEM45B, TMEM51, TMEM51-AS1, TMEM59, TMEM61, TMEM62, TMEM63C, TMEM89, TMEM97, TMOD1, TMPRSS12, TMPRSS13, TMPRSS15, TMSB4Y, TNFSF14, TNK1, TNNC1, TNP1, TNP2, TNS4, TOR4A,
TOX2, TP53AIP1, TP73, TPI1, TPK1, TPM1, TPO, TPTE, TRA2B, TRAK1, TRAM2, TRANK1, TRAPPC12, TRAPPC2B, TRAPPC2L, TRAPPC8, TRHDE, TRIL, TRIM16, TRIM35, TRIM36, TRIM38, TRIM4, TRIM42, TRIM44,
TRIM71, TRIM72, TRMT2A, TRPM2, TSNAXIP1, TSPYL1, TSPYL5, TSPYL6, TSSK6, TTBK1, TTC14, TTC22, TTL, TTLL11, TTLL2, TTLL3, TTTY14, TTTY15, TTTY5, TUB, TUG1, TXK, TXNRD1, TYW2, UBA3,
UBE2C, UBE2J2, UBE2QL1, UBE2S, UBE4A, UCHL1, UCP1, UGGT2, UGT3A2, ULBP1, UMODL1, UNC5D, UPB1, UQCR10, UQCRFS1, URB1, URB1-DT, URM1, USH1G, USP27X, USP29, USP43, USP9Y, UTRN, VANGL1,
VAPB, VASH1, VAX2, VDR, VENTXP1, VGLL2, VIM, VLDLR, VPS16, VPS18, VPS37B, VSIR, VSNL1, VSTM2A, VSTM2L, VSX1, VWA3B, VWC2, WBP2NL, WDR17, WDR4, WDR73, WDR74, WDR86, WDR93,
WIF1, WNK2, WNK3, WNT1, WNT10B, WNT6, WNT7A, WRAP73, WT1, WT1-AS, XIRP1, XK, XKR4, XPO5, YBX3P1, YDJC, YES1, YJU2B, YPEL3, YWHAH, YWHAH-AS1, ZACN, ZAR1, ZBBX, ZBTB20-AS1,
ZBTB40, ZBTB42, ZBTB45, ZC2HC1C, ZC3H12A, ZC3H14, ZC3H7A, ZC3H7B, ZCCHC12, ZCCHC7, ZCWPW1, ZER1, ZFAND4, ZFP14, ZFP3, ZFP30, ZFP37, ZFP41, ZFP69, ZFPM1, ZFR2, ZFY, ZFYVE27, ZFYVE28, ZIC3,
ZIC4, ZIK1, ZKSCAN7, ZMAT5, ZMYM6, ZMYND12, ZNF10, ZNF101, ZNF117, ZNF12, ZNF124, ZNF133, ZNF137P, ZNF154, ZNF174, ZNF177, ZNF18, ZNF207, ZNF211, ZNF221, ZNF223, ZNF226, ZNF229, ZNF235, ZNF250,
ZNF253, ZNF257, ZNF260, ZNF264, ZNF268, ZNF28, ZNF280D, ZNF283, ZNF284, ZNF300P1, ZNF317, ZNF32, ZNF324B, ZNF331, ZNF335, ZNF345, ZNF347, ZNF875
